Gene list: GOBP_RESPONSE_TO_METAL_ION
Species: Homo sapiens
Database: MSigDB 2026.2.Hs, GO biological process
Description: response to metal ion
Exact source: GO:0010038

Members (310):
AANAT, ABAT, ABCB6, ABCC6, ABCC8, ACER1, ACO1, ADAM9, ADAMTS13, ADCY1, ADCY7, ADCY8, ADD1, ADGRV1, AHCYL1, AKR1C3, ALAD, ALAS1, ALOX15, ALOX5AP, AMELX, ANK3, ANXA11, ANXA7, APP,
AQP1, AQP2, AQP3, ASPH, ASS1, ATF1, ATF4, ATG5, ATP13A2, ATP5F1D, ATP7A, ATP7B, B2M, BACE1, BCL2, BECN1, BGLAP, BMP6, BNIP3, BRAF, BSG, CACNA1H, CACNG2, CACYBP, CALM1,
CALM2, CALM3, CALML3, CALR, CAMK2D, CAPN3, CARF, CASP3, CASP8, CASP9, CASQ2, CASR, CAT, CAV1, CCNB1, CCND1, CDH1, CDK1, CDKN1B, CHP2, CLDN1, CLIC4, CNGA3, CPA1, CPNE1,
CPNE2, CPNE3, CPNE4, CPNE5, CPNE6, CPNE7, CPNE8, CPNE9, CPOX, CPS1, CRHBP, CRIP1, CUTA, CYBB, CYP11B1, CYP11B2, CYP1A1, D2HGDH, DAXX, DDX19A, DLG2, DLG4, DNMT3A, DPEP1, DRD2,
DUSP1, ECT2, EDN1, EEF2K, EIF2AK3, EIF2S1, ENDOG, ENTPD6, FBP1, FECH, FGA, FGB, FGF23, FGG, FXN, G6PD, GCLC, GDI1, GIPR, GLRA1, GLRA2, GNRH1, GOT1, GPHN, GPI,
GRIA1, GSTK1, GUCA1A, GUCA1ANB-GUCA1A, GUCA1B, GUCA1C, HAAO, HAMP, HCN1, HFE, HIF1A, HMGCS2, HNRNPD, HOMER1, HPCA, HSD17B1, HSF1, HSP90B1, HVCN1, IL1A, IMPA2, INHBB, IQGAP1, ITPKA, ITPKB,
ITPKC, ITPR3, JUND, KCNA1, KCNB1, KCNC1, KCNC2, KCNH1, KCNIP2, KCNIP3, KCNJ10, KCNK3, KCNMA1, KCNMB1, KCNMB2, KCNMB3, KCNMB4, KIT, KMT2A, LCAT, LCE1D, LCN2, LGMN, LONP1, LOXL2,
LRRK2, LTA4H, MAP1LC3A, MAPT, MCOLN1, MDM2, MEF2A, MEF2C, MICU1, MICU2, MICU3, MT-CO1, MT1A, MT1B, MT1DP, MT1E, MT1F, MT1G, MT1H, MT1HL1, MT1M, MT1X, MT2A, MT3, MT4,
MTF1, MTTP, MUC2, NDRG1, NEDD4, NEK7, NEUROD2, NLGN1, NPC1, NPTX1, NRXN1, OTC, P2RX4, P2RX5, PAM, PARK7, PARP1, PCNA, PDCD6, PDX1, PEF1, PENK, PGAM2, PKD2, PKLR,
PLCG2, PLN, PLSCR1, PPIF, PPP1CA, PPP2CA, PPP2CB, PPP3CA, PPP5C, PRKAA1, PRKAA2, PRKN, PRND, PRNP, PTH, RASA4, RASA4B, RASAL1, RASGRP2, RYR1, RYR2, RYR3, S100A8, SCN5A, SEC31A,
SERPINF1, SETD2, SLC11A1, SLC11A2, SLC12A2, SLC13A2, SLC13A5, SLC25A12, SLC25A13, SLC25A24, SLC25A39, SLC26A5, SLC30A1, SLC30A10, SLC30A2, SLC30A3, SLC30A4, SLC30A5, SLC30A8, SLC34A1, SLC39A8, SLC41A1, SLC6A3, SLFN14, SMPD1,
SNCA, SOD1, SOD2, STIM1, STK39, SUMO1, SYT1, TAT, TERT, TESMIN, TF, TFAP2A, TFF1, TFR2, TFRC, THBS1, TIGAR, TLR9, TNNC1, TNNT2, TRPC1, TRPC3, TRPM2, TRPV6, TSPO,
TTN, TUBA1A, TXNIP, UCP2, UROS, VCAM1, VPS54, WNT5A, ZACN, ZNF658
